Organism: Bos taurus
Source: Gene Ontology annotations
Aspect: biological process
Evidence codes: IBA biological aspect of ancestor; ISS sequence or structural similarity

Genes annotated directly (1):
- ATAD1 (ATPase family AAA domain containing 1): involved in, ISS; IBA

GO term: extraction of mislocalized protein from mitochondrial outer membrane
The removal of a mislocalized protein from the mitochondrial outer membrane.
Identifier: GO:0140570
Synonyms: extraction of mislocalized protein from outer mitochondrion membrane
Parent terms: is a extraction of mislocalized protein from membrane
